Compound: WAY-313599
Species: Homo sapiens
Database: Probes & Drugs

Targets (4):
- NPC1 (NPC intracellular cholesterol transporter 1): biochemical pActivity 5.65
- RAB9A (RAB9A, member RAS oncogene family): biochemical pActivity 5.7
- RORC (RAR related orphan receptor C): biochemical pActivity 6.45
- SMN1 (survival of motor neuron 1, telomeric): biochemical pActivity 4.9
